Organism: Mus musculus
Source: Gene Ontology annotations
Aspect: biological process
Evidence codes: IDA direct assay; IEA electronic annotation; IMP mutant phenotype; ISO sequence orthology

Genes annotated directly (11):
- Hpse (heparanase): involved in, IMP (part of establishment of endothelial barrier; has input Alb) PMID:27026367
- Abca1 (ATP-binding cassette, sub-family A member 1): involved in, IMP (occurs in macrophage; part of interleukin-1 beta production; has input Il1b) PMID:29937375
- Trip11 (thyroid hormone receptor interactor 11): acts upstream of or within, IMP PMID:28576874
- Prf1 (perforin 1 (pore forming protein)): acts upstream of or within, ISO | involved in, IDA (part of protein import) PMID:21037563; IEA; ISO
- Myo5b (myosin VB): acts upstream of or within, IDA PMID:28576874
- Bloc1s6 (biogenesis of lysosomal organelles complex-1, subunit 6, pallidin): acts upstream of or within, IMP PMID:28576874
- Exoc4 (exocyst complex component 4): acts upstream of or within, IMP PMID:28576874
- Rab11a (RAB11A, member RAS oncogene family): acts upstream of or within, IMP PMID:28576874
- Exoc7 (exocyst complex component 7): acts upstream of or within, IMP PMID:28576874
- Dtnbp1 (dystrobrevin binding protein 1): acts upstream of or within, IMP PMID:28576874
- Ift20: acts upstream of or within, IMP PMID:28576874

Genes annotated directly: involved in, IEA (4):
Bloc1s3, Sec61g, Timm22, Tmed10

Further genes annotated to more specific terms (58):
Samm50, Trim37, Tomm40, Srp14, Tomm22, C2cd5, Hspa4, Pex2, Bcr, Zfand2b, Pex12, Pex5l, Tomm34, Pam16, Sec61a1, Pex39, Glp1r, Grpel2, Tomm20, Dnajc15, Tram2, Tomm40l, Romo1, Hspa5, Pex7,
Tomm20l, Pex6, Hspa8, Tram1l1, Sec62, Pex1, Timm17a, Tomm70a, Lonp2, Pex16, Dnajc19, Tomm7, Timm17b, Timm44, Timm50, Hsp90aa1, Timm21, Pex14, Tram1, Sec63, Pex26, Usp9x, Rtn2, Pex5, Sec61b,
Srp54c, Pex10, Srp54a, Timm23, Sec61a2, Grpel1, Pex13, Dnlz

GO term: protein transmembrane transport
The process in which a protein is transported across a membrane.
Identifier: GO:0071806
Synonyms: protein membrane transport
Parent terms: is a protein transport; is a transmembrane transport
Child terms with annotated genes: intracellular protein transmembrane transport (59)
